Organism: Mus musculus
Source: MSigDB 2026.2.Mm, Mammalian Phenotype Ontology

Members (911):
9030622O22Rik AA467197 Abca1 Abca12 Abca3 Abcg1 Abcg5 Abcg8 Abl1 Acan Ace2 Ache Ackr3 Ada Adam17 Adam26a Adamts18 Adamts2 Adamts7 Adamtsl2 Adgrf5 Adk Adm Adora1 Adora3
Adra2b Aff4 Aggf1 Agl Ahr Aire Ak7 Akna Akr1c21 Aldh1a3 Aldoc Alk Alox8 Alpl Amelx Ampd3 Anxa1 Ap1b1 Ap3b1 Ap4e1 Apbb1ip Apoe Aqp1 Aqp5 Arap1
Arhgap5 Arid4a Arih2 Arl6 Arpin Asah1 Asap1 Asb4 Ascl1 Ash1l Atf2 Atf3 Atoh1 Atox1 Atp1a2 Atp1a3 Atp23 Atp2a1 Atp2b1 Atp7a Bach2 Bag6 Barx1 Bcl6 Bdnf
Bin3 Bloc1s6 Bmi1 Bmper Bpifa1 Bpifb1 Bpnt2 Braf Bsg Btbd7 C3ar1 C9orf72 Cabin1 Cacna1a Cacna2d2 Cadps Calca Caprin1 Car2 Card11 Carm1 Casp4 Catsper3 Cav1 Cby1
Cc2d1a Ccdc198 Ccdc39 Ccn2 Ccr1 Ccr2 Ccr3 Ccr4 Ccr5 Ccs Cd163 Cd1d1 Cd300lf Cd44 Cd47 Cd59a Cd72 Cdh26 Cdk5 Cdk7 Cdkn1c Cebpa Cebpd Cebpe Cela1
Celsr3 Ces1c Cfap206 Cfap54 Cftr Chd2 Chd7 Chfr Chrm1 Chrm2 Chrm3 Chrnb2 Chrne Chrng Chst11 Cilk1 Ciroz Cisd2 Cish Cited2 Clca1 Clcn7 Clec1b Clec4a4 Clec4d
Clec7a Clip3 Clock Clp1 Clxn Cmklr1 Cngb3 Col11a1 Col1a1 Col25a1 Col27a1 Col2a1 Col4a1 Col5a2 Col6a1 Copa Cox4i2 Cpa3 Cpeb2 Cpeb4 Crb3 Crh Crhr1 Crlf2 Crocc
Crppa Crybb3 Csf2 Csf2ra Csf2rb Ctla4 Ctsh Cttn Cul7 Cux1 Cxadr Cxcr2 Cxcr3 Cyba Cyld Cyp1a2 Cyp26b1 Cyp2c23 Cysltr1 Cyth4 Dach1 Daw1 Dbnl Dbt Dbx1
Dcaf15 Dcaf5 Dcaf8 Dcbld2 Dcc Ddi2 Derl2 Dgkd Dhcr7 Dis3l2 Disp1 Dkc1 Dlg1 Dlx2 Dlx5 Dmrt2 Dnaaf11 Dnaaf2 Dnaaf3 Dnaaf4 Dnaaf5 Dnah1 Dnah11 Dnah5 Dnai1
Dnai2 Dnm1l Dpcd Dph1 Dpp4 Drc1 Drd2 Dscam Dsel Dsg3 Dtx1 Dusp1 Dusp13b Dusp22 Dvl3 E2f2 E2f3 E2f4 Ecel1 Edaradd Edn2 Ednra Ednrb Eef2kmt Efemp2
Efnb2 Efs Egfr Egln1 Egr2 Eif4e2 Elfn2 Elk3 Eln Eng Enpp1 Enpp3 Ep300 Epas1 Epc2 Epha3 Epo Eps15l1 Eps8l1 Erbb2 Erbb3 Erg Esr2 Exph5 Eya3
F13a1 Fam120c Fam167a Fam185a Fam219a Fam221a Fancm Fas Fasl Fat3 Fbln1 Fbln5 Fbn1 Fbxo45 Fbxw7 Fbxw8 Fcgr2b Fen1 Fendrr Ffar2 Fgf10 Fgf18 Fgf9 Fgfr2 Fgfr3
Fgfrl1 Fkbp1a Fkbp8 Flna Flnb Flnc Fnip1 Foxa2 Foxc1 Foxd1 Foxf1 Foxg1 Foxi3 Foxm1 Foxo3 Foxp2 Foxp3 Fras1 Frrs1l Fscn1 Fst Fstl1 Fut8 Fzd3 Gad1
Gak Gas2l2 Gas8 Gata1 Gba1 Gcn1 Gdf6 Gfi1b Gfy Git1 Git2 Gja1 Glce Gli3 Glra1 Gls Gnas Gnb1 Gnl2 Golga2 Gorab Gpank1 Gpc3 Gphn Gpr132
Gpr4 Gprc5a Gpsm1 Grem1 Grin1 Grk5 Gsc Gskip Gsn Gstcd Gsx2 Gt(ROSA)26Sor Gtf2ird1 Gyg1 Has3 Hat1 Havcr1 Hc Hck Hcrt Heg1 Hells Hey2 Hhip Hif1an
Higd1c Hikeshi Hmgb1 Hmgn5 Hmox1 Hmox2 Hnf4g Hopx Hormad2 Hoxa1 Hoxa5 Hoxb2 Hoxb4 Hps1 Hsd11b1 Hspa5 Hspg2 Hycc1 Hydin Icam2 Id1 Ifng Igf1 Igf1r Igf2r
Ighm Ighmbp2 Ihh Ikbke Ikzf1 Il10 Il13 Il13ra1 Il13ra2 Il17rb Il2 Il22 Il25 Il2ra Il33 Il4 Il4ra Il5 Il6 Ilf3 Inpp5d Inppl1 Insm1 Irx1 Isl2
Ism1 Itga9 Itgb4 Itgb6 Itpa Ivns1abp Jag2 Jak1 Jam3 Jarid2 Kat2a Kcna2 Kcne3 Kcnj2 Kcnj3 Kcnk5 Kcnn3 Kdm6a Kdm6b Kif1b Kif27 Kif5a Kifbp Kit Kl
Klf7 Klk4 Klrc1 Krt33a Krtap8-1 Ky Lactb2 Lama2 Lamc2 Lamp3 Lat Lbr Ldb3 Lep Lepr Lgals3 Lgr5 Lilrb4a Lipa Lmf1 Lmna Lmnb1 Lmnb2 Lmod2 Lox
Lpar2 Lpar4 Lpcat1 Lpin1 Lpo Lrp2 Lrp4 Lrrc56 Lta Ltb4r1 Ltbp3 Ltbp4 Ltc4s Ltn1 Lyst Lyz2 Madd Mafb Magi1 Man1a2 Man2a1 Map3k14 Mapk6 Mapk8ip3 Marchf6
Marchf8 Mark2 Matr3 Mcm2 Mcrip1 Mdfi Mdfic Mecom Mecp2 Meg3 Meis3 Met Mfap4 Mgrn1 Mia3 Mir155 Mir199a-2 Mir223 Mir34a Mks1 Mmp10 Mmp9 Mmut Mn1 Morf4l1
Mpig6b Mpl Mpp1 Mrtfb Msx1 Mtm1 Muc4 Muc5b Mus81 Musk Mycbp2 Mycn Myd88 Myf5 Myf6 Myh11 Mylpf Mymx Myog N4bp1 Nabp2 Nadsyn1 Nalcn Napa Ncf2
Nckap1l Ndfip1 Ndn Ndst1 Ndufs4 Nedd4l Neil2 Nell1 Nemf Neu1 Nf1 Nfe2l2 Nfib Nfkb1 Nfkb2 Nfkbiz Ngfr Nipal3 Nisch Nkx2-1 Nkx3-2 Nlrp1a Nme5 Nme7 Nmnat2
Nmral1 Nos1 Nos2 Nos3 Nosip Npas3 Npc1 Npr1 Npsr1 Nr3c1 Nrg1 Nrxn1 Ntf3 Ntrk2 Ntrk3 Nubp1 Nucks1 Nudt19 Odad2 Odad3 Odad4 Oga Ola1 Olig2 Olig3
Or2b4 Or51e2 P2rx2 P2ry14 Pald1 Pamr1 Panx1 Parl Parp12 Pask Pax3 Pax6 Pax9 Pbx3 Pcmt1 Pcnt Pcsk5 Pdgfa Pdgfb Pdgfra Pdpn Pds5a Pds5b Pecam1 Pex10
Pex13 Pex5 Pfdn1 Pfn4 Phf14 Phox2a Phox2b Phpt1 Pias1 Pierce1 Pip4k2c Pitx3 Pkd1 Pkdcc Pkhd1 Pknox2 Pla2g4a Plaa Plagl1 Plat Plau Plaur Plcb2 Plppr5 Pnck
Polb Pot1a Pou3f1 Ppme1 Prdm16 Prdm8 Prdx3 Prdx6 Prg2 Prkab1 Prkcq Prkdc Prkn Prop1 Prox1 Prrx1 Prss57 Prx Psap Psen2 Ptbp2 Ptchd4 Ptgdr Ptger2 Ptger4
Ptges3 Ptgs1 Pth1r Pthlh Ptpn6 Ptprb Ptprc Ptx3 Rab38 Raf1 Rag2 Rapsn Rarb Rb1 Rbpms Rcn3 Rela Relb Rgn Rgs3 Rgs9 Rhot1 Riox2 Ripply2 Rmrp
Rnase2a Rnf128 Rnf208 Rnf213 Robo1 Robo3 Robo4 Rock1 Ropn1l Ror1 Ror2 Rora Rragc Rsph9 Rspo2 Runx1 Runx2 Runx3 Rxfp2 Ryr1 S100a1 S1pr2 Sall3 Scara5 Scg5
Scn10a Scn1a Scn2a Scn4a Scn8a Scnn1a Scnn1g Scube3 Selenon Semg1 Sepsecs Serpinb1a Serpinb3a Serpinb9 Serpine1 Setd7 Sfn Sftpa1 Sftpb Sftpc Sftpd Sgca Sgcd Sgcg Sh3bp2
Sharpin Siglecf Sim2 Sirt1 Six1 Skor2 Slc12a5 Slc17a6 Slc23a2 Slc27a4 Slc32a1 Slc38a2 Slc4a4 Slc5a3 Slc5a7 Slc6a9 Slco4c1 Slit3 Smad9 Smpd1 Smpd3 Snap25 Snhg14 Snx5 Sox10
Sox11 Sox14 Sox2 Sox5 Sox6 Sox9 Sp3 Sp7 Spag17 Spata6 Spef2 Spred1 Spta1 Srrm4 Sstr4 Stard7 Stat1 Stat6 Stim1 Sting1 Stk10 Stk36 Stk40 Stxbp2 Suco
Sulf2 Syt17 Taar6 Tacr1 Tank Tars1 Tbce Tbx1 Tbx18 Tbx21 Tbx22 Tbxa2r Tcf15 Tcf21 Tcof1 Tekt2 Tgfa Tgfb1 Tgfb2 Tgfb3 Tgfbr1 Tgfbr2 Th Thap11 Thbs1
Thpo Thrb Ticam1 Tie1 Timp1 Timp3 Tk1 Tlr2 Tlr3 Tlr4 Tlr5 Tlr7 Tlx3 Tmem219 Tmem241 Tmem38b Tmprss2 Tmtc3 Tnf Tnfaip6 Tnfaip8l2 Tnfrsf1a Tnfrsf1b Tnni3 Tnrc6c
Tom1l2 Tomm5 Top2b Tph1 Tph2 Tpi1 Tpp1 Tpsg1 Traf3ip2 Traf4 Traj18 Trappc2 Trex1 Trp53 Trp73 Trpa1 Trps1 Trpv4 Tshz1 Tshz3 Tslp Ttl Ttll1 Ttll13 Tubb2b
Tubb3 Tubb4b Tyk2 Uaca Ulk4 Unc13a Unc80 Unc93b1 Uncx Upk1a Usp13 Usp25 Usp38 Vamp5 Vegfa Vip Wfdc2 Wipf1 Wiz Wnt2 Wnt5a Wnt7b Wwtr1 Xrcc2 Ybx1
Yy1 Zap70 Zeb1 Zfand5 Zfhx4 Zfp35 Zfp451 Zim1 Zmynd10 Zscan10 Zswim8

Gene list: MP_ABNORMAL_RESPIRATORY_SYSTEM_PHYSIOLOGY
any functional anomaly of the pulmonary system; inability or reduced ability to intake and exchange oxygen and carbon dioxide with the environment
Exact source: MP:0002133
